Organism: Mus musculus
Source: Enrichr library MGI Mammalian Phenotype Level 4 2024
Set type: genes associated with a phenotype
Resource: http://www.informatics.jax.org/

Genes (11):
Adcy6, Alpk3, Bbc3, Ddr2, Hrc, Mylk3, Nkx2-5, Pln, Raf1, Tnnc1, Tph1

Gene set: Abnormal Heart Left Ventricle Pressure MP:0010754
